# Leukoencephalopathy

Organism: Homo sapiens
Source: Human Phenotype Ontology gene annotations

This term describes abnormality of the white matter of the cerebrum resulting from damage to the myelin sheaths of nerve cells.

Genes with this phenotype in their diseases (104):
- EIF2B1 (eukaryotic translation initiation factor 2B subunit alpha): leukoencephalopathy with vanishing white matter 1 (OMIM:603896)
- COLGALT1 (collagen beta(1-O)galactosyltransferase 1): brain small vessel disease 3 (OMIM:618360, 2/2)
- WARS1 (tryptophanyl-tRNA synthetase 1): neurodevelopmental disorder with microcephaly and speech delay, with or without brain abnormalities (OMIM:620317, 1/3)
- EIF2B4 (eukaryotic translation initiation factor 2B subunit delta): leukoencephalopathy with vanishing white matter 4 (OMIM:620314, 4/4)
- NDUFAF1 (NADH:ubiquinone oxidoreductase complex assembly factor 1): Isolated complex I deficiency (ORPHA:2609, very frequent)
- NAXE (NAD(P)HX epimerase): NAD(P)HX epimerase deficiency (ORPHA:555407, occasional); encephalopathy, progressive, early-onset, with brain edema and/or leukoencephalopathy, 1 (OMIM:617186)
- CLCN2 (chloride voltage-gated channel 2): leukoencephalopathy with mild cerebellar ataxia and white matter edema (OMIM:615651)
- HIBCH (3-hydroxyisobutyryl-CoA hydrolase): Neurodegeneration due to 3-hydroxyisobutyryl-CoA hydrolase deficiency (ORPHA:88639, occasional)
- DARS1 (aspartyl-tRNA synthetase 1): hypomyelination with brain stem and spinal cord involvement and leg spasticity (OMIM:615281)
- SDHA (succinate dehydrogenase complex flavoprotein subunit A): mitochondrial complex II deficiency, nuclear type 1 (OMIM:252011)
- MT-ND1 (mitochondrially encoded NADH dehydrogenase 1): Isolated complex I deficiency (ORPHA:2609, very frequent)
- CLN6 (CLN6 transmembrane ER protein): ceroid lipofuscinosis, neuronal, 6B (Kufs type) (OMIM:204300)
- POT1 (protection of telomeres 1): cerebroretinal microangiopathy with calcifications and cysts 3 (OMIM:620368, 2/2)
- NDUFS3 (NADH:ubiquinone oxidoreductase core subunit S3): Isolated complex I deficiency (ORPHA:2609, very frequent)
- LAMB1 (laminin subunit beta 1): cobblestone lissencephaly without muscular or ocular involvement (OMIM:615191)
- POLG (DNA polymerase gamma, catalytic subunit): mitochondrial DNA depletion syndrome 1 (OMIM:603041); Mitochondrial neurogastrointestinal encephalomyopathy (ORPHA:298, very frequent)
- B3GALNT2 (beta-1,3-N-acetylgalactosaminyltransferase 2): muscular dystrophy-dystroglycanopathy (congenital with brain and eye anomalies), type a, 11 (OMIM:615181, 3/7)
- YME1L1 (YME1 like 1 ATPase): optic atrophy 11 (OMIM:617302, 4/4)
- COL4A1 (collagen type IV alpha 1 chain): brain small vessel disease 1 with or without ocular anomalies (OMIM:175780, 6/6)
- NDUFV1 (NADH:ubiquinone oxidoreductase core subunit V1): Isolated complex I deficiency (ORPHA:2609, very frequent)
- SURF1 (SURF1 cytochrome c oxidase assembly factor): mitochondrial complex IV deficiency, nuclear type 1 (OMIM:220110)
- KARS1 (lysyl-tRNA synthetase 1): leukoencephalopathy, progressive, infantile-onset, with or without deafness (OMIM:619147, 1/1)
- EIF2B3 (eukaryotic translation initiation factor 2B subunit gamma): leukoencephalopathy with vanishing white matter 3 (OMIM:620313, 3/3)
- MARS2 (methionyl-tRNA synthetase 2, mitochondrial): spastic ataxia 3 (OMIM:611390, 21/54); Autosomal recessive spastic ataxia with leukoencephalopathy (ORPHA:314603, frequent)
- NDUFS8 (NADH:ubiquinone oxidoreductase core subunit S8): Isolated complex I deficiency (ORPHA:2609, very frequent)
- CSF1R (colony stimulating factor 1 receptor): leukoencephalopathy, diffuse hereditary, with spheroids 1 (OMIM:221820)
- NFU1 (NFU1 iron-sulfur cluster scaffold): Multiple mitochondrial dysfunctions syndrome type 1 (ORPHA:401869, occasional); multiple mitochondrial dysfunctions syndrome 1 (OMIM:605711, 1/1)
- NDUFB9 (NADH:ubiquinone oxidoreductase subunit B9): Isolated complex I deficiency (ORPHA:2609, very frequent)
- NDUFS6 (NADH:ubiquinone oxidoreductase subunit S6): Isolated complex I deficiency (ORPHA:2609, very frequent)
- SDHAF1 (succinate dehydrogenase complex assembly factor 1): mitochondrial complex 2 deficiency, nuclear type 2 (OMIM:619166, 6/6)
- NDUFS1 (NADH:ubiquinone oxidoreductase core subunit S1): Isolated complex I deficiency (ORPHA:2609, very frequent); mitochondrial complex I deficiency, nuclear type 5 (OMIM:618226)
- NUBPL (NUBP iron-sulfur cluster assembly factor, mitochondrial): Isolated complex I deficiency (ORPHA:2609, very frequent); mitochondrial complex I deficiency, nuclear type 21 (OMIM:618242)
- LIG3 (DNA ligase 3): Mitochondrial neurogastrointestinal encephalomyopathy (ORPHA:298, very frequent)
- NDUFB10 (NADH:ubiquinone oxidoreductase subunit B10): Isolated complex I deficiency (ORPHA:2609, very frequent)
- SUCLG1 (succinate-CoA ligase GDP/ADP-forming subunit alpha): Fatal infantile lactic acidosis with methylmalonic aciduria (ORPHA:17, occasional)
- NDUFAF8 (NADH:ubiquinone oxidoreductase complex assembly factor 8): Isolated complex I deficiency (ORPHA:2609, very frequent)
- NDUFS7 (NADH:ubiquinone oxidoreductase core subunit S7): Isolated complex I deficiency (ORPHA:2609, very frequent)
- NFE2L2 (NFE2 like bZIP transcription factor 2): immunodeficiency, developmental delay, and hypohomocysteinemia (OMIM:617744)
- SAMHD1 (SAM and HD domain containing deoxynucleoside triphosphate triphosphohydrolase 1): Aicardi-Goutieres syndrome 5 (OMIM:612952)
- AUH (AU RNA binding methylglutaconyl-CoA hydratase): 3-methylglutaconic aciduria type 1 (OMIM:250950)
- COX6B1 (cytochrome c oxidase subunit 6B1): mitochondrial complex IV deficiency, nuclear type 1 (OMIM:220110)
- COX15 (cytochrome c oxidase assembly factor COX15): mitochondrial complex IV deficiency, nuclear type 1 (OMIM:220110)
- TTC5 (tetratricopeptide repeat domain 5): neurodevelopmental disorder with cerebral atrophy and variable facial dysmorphism (OMIM:619244, 1/8)
- FASTKD2 (FASTK mitochondrial RNA regulator 2): mitochondrial complex IV deficiency, nuclear type 1 (OMIM:220110)
- RPIA (ribose 5-phosphate isomerase A): ribose-5-P isomerase deficiency (OMIM:608611)
- NDUFAF4 (NADH:ubiquinone oxidoreductase complex assembly factor 4): Isolated complex I deficiency (ORPHA:2609, very frequent)
- MT-ND3 (mitochondrially encoded NADH dehydrogenase 3): Isolated complex I deficiency (ORPHA:2609, very frequent)
- DARS2 (aspartyl-tRNA synthetase 2, mitochondrial): leukoencephalopathy with brain stem and spinal cord involvement-high lactate syndrome (OMIM:611105)
- FOXRED1 (FAD dependent oxidoreductase domain containing 1): Isolated complex I deficiency (ORPHA:2609, very frequent)
- NDUFAF3 (NADH:ubiquinone oxidoreductase complex assembly factor 3): Isolated complex I deficiency (ORPHA:2609, very frequent)
- NDUFV2 (NADH:ubiquinone oxidoreductase core subunit V2): Isolated complex I deficiency (ORPHA:2609, very frequent)
- NDUFB3 (NADH:ubiquinone oxidoreductase subunit B3): Isolated complex I deficiency (ORPHA:2609, very frequent)
- MT-TN (mitochondrially encoded tRNA asparagine): mitochondrial complex IV deficiency, nuclear type 1 (OMIM:220110)
- SCO1 (synthesis of cytochrome C oxidase 1): mitochondrial complex IV deficiency, nuclear type 1 (OMIM:220110)
- MT-ND2 (mitochondrially encoded NADH dehydrogenase 2): Isolated complex I deficiency (ORPHA:2609, very frequent)
- TACO1 (translational activator of cytochrome c oxidase I): mitochondrial complex IV deficiency, nuclear type 1 (OMIM:220110)
- MRPS22 (mitochondrial ribosomal protein S22): hypotonia with lactic acidemia and hyperammonemia (OMIM:611719)
- AARS2 (alanyl-tRNA synthetase 2, mitochondrial): leukoencephalopathy, progressive, with ovarian failure (OMIM:615889, 6/6)
- PPFIBP1 (PPFIB scaffold protein 1): neurodevelopmental disorder with seizures, microcephaly, and brain abnormalities (OMIM:620024, 11/14)
- EIF2B2 (eukaryotic translation initiation factor 2B subunit beta): leukoencephalopathy with vanishing white matter 2 (OMIM:620312, 1/1)
- COA7 (cytochrome c oxidase assembly factor 7): spinocerebellar ataxia, autosomal recessive, with axonal neuropathy 3 (OMIM:618387, very rare)
- TIMMDC1 (translocase of inner mitochondrial membrane domain containing 1): Isolated complex I deficiency (ORPHA:2609, very frequent)
- EARS2 (glutamyl-tRNA synthetase 2, mitochondrial): leukoencephalopathy-thalamus and brainstem anomalies-high lactate syndrome (OMIM:614924)
- NDUFB11 (NADH:ubiquinone oxidoreductase subunit B11): Isolated complex I deficiency (ORPHA:2609, very frequent)
- SNF8 (SNF8 subunit of ESCRT-II): developmental and epileptic encephalopathy 115 (OMIM:620783, 1/1)
- NDUFA6 (NADH:ubiquinone oxidoreductase subunit A6): Isolated complex I deficiency (ORPHA:2609, very frequent)
- TYROBP (transmembrane immune signaling adaptor TYROBP): polycystic lipomembranous osteodysplasia with sclerosing leukoencephalopathy 1 (OMIM:221770)
- HMGCL (3-hydroxy-3-methylglutaryl-CoA lyase): 3-hydroxy-3-methylglutaric aciduria (ORPHA:20, very rare)
- TMEM70 (transmembrane protein 70): mitochondrial complex V (ATP synthase) deficiency, nuclear type 2 (OMIM:614052)
- SEL1L (SEL1L adaptor subunit of SYVN1 ubiquitin ligase): neurodevelopmental disorder with hypotonia, poor growth, dysmorphic facies, and agammaglobulinemia (OMIM:621068, 2/4)
- CTC1 (CST telomere replication complex component 1): cerebroretinal microangiopathy with calcifications and cysts 1 (OMIM:612199, 12/12)
- ALG8 (ALG8 alpha-1,3-glucosyltransferase): ALG8-CDG (ORPHA:79325, occasional)
- NDUFS4 (NADH:ubiquinone oxidoreductase subunit S4): Isolated complex I deficiency (ORPHA:2609, very frequent); mitochondrial complex I deficiency, nuclear type 1 (OMIM:252010)
- NDUFAF5 (NADH:ubiquinone oxidoreductase complex assembly factor 5): Isolated complex I deficiency (ORPHA:2609, very frequent)
- NOTCH3 (notch receptor 3): CADASIL (ORPHA:136, very frequent); cerebral arteriopathy, autosomal dominant, with subcortical infarcts and leukoencephalopathy, type 1 (OMIM:125310, 1/1)
- SNORD118 (small nucleolar RNA, C/D box 118): leukoencephalopathy with calcifications and cysts (OMIM:614561); Leukoencephalopathy with calcifications and cysts (ORPHA:542310, very frequent)
- NDUFA1 (NADH:ubiquinone oxidoreductase subunit A1): Isolated complex I deficiency (ORPHA:2609, very frequent)
- MT-TS1 (mitochondrially encoded tRNA serine 1 (UCN)): mitochondrial complex IV deficiency, nuclear type 1 (OMIM:220110)
- SCN4A (sodium voltage-gated channel alpha subunit 4): congenital myopathy 22B (OMIM:620369, 1/10)
- PLAA (phospholipase A2 activating protein): PLAA-associated neurodevelopmental disorder (ORPHA:521426, frequent)
- AARS1 (alanyl-tRNA synthetase 1): leukoencephalopathy, hereditary diffuse, with spheroids 2 (OMIM:619661, 1/2)
- WARS2 (tryptophanyl tRNA synthetase 2, mitochondrial): neurodevelopmental disorder, mitochondrial, with abnormal movements and lactic acidosis, with or without seizures (OMIM:617710, 1/1); WARS2-related combined oxidative phosphorylation defect (ORPHA:572798, occasional)
- L2HGDH (L-2-hydroxyglutarate dehydrogenase): L-2-hydroxyglutaric aciduria (OMIM:236792, 5/5)
- HTRA1 (HtrA serine peptidase 1): cerebral arteriopathy, autosomal recessive, with subcortical infarcts and leukoencephalopathy 2 (OMIM:600142, 1/1)
- TREM2 (triggering receptor expressed on myeloid cells 2): polycystic lipomembranous osteodysplasia with sclerosing leukoencephalopathy 2 (OMIM:618193, 6/6); polycystic lipomembranous osteodysplasia with sclerosing leukoencephalopathy 1 (OMIM:221770)
- COX10 (cytochrome c oxidase assembly factor heme A:farnesyltransferase COX10): mitochondrial complex IV deficiency, nuclear type 1 (OMIM:220110)
- AIFM1 (apoptosis inducing factor mitochondria associated 1): Leukoencephalopathy-spondyloepimetaphyseal dysplasia syndrome (ORPHA:83629, very frequent)
- NDUFA9 (NADH:ubiquinone oxidoreductase subunit A9): Isolated complex I deficiency (ORPHA:2609, very frequent)
- TYMP (thymidine phosphorylase): mitochondrial DNA depletion syndrome 1 (OMIM:603041); Mitochondrial neurogastrointestinal encephalomyopathy (ORPHA:298, very frequent)
- NMNAT1 (nicotinamide nucleotide adenylyltransferase 1): spondyloepiphyseal dysplasia, sensorineural hearing loss, impaired intellectual development, and leber congenital amaurosis (OMIM:619260, 2/4)
- MMACHC (metabolism of cobalamin associated C): Methylmalonic acidemia with homocystinuria, type cblC (ORPHA:79282, occasional)
- NDUFS2 (NADH:ubiquinone oxidoreductase core subunit S2): Isolated complex I deficiency (ORPHA:2609, very frequent)
- INTS11 (integrator complex subunit 11): neurodevelopmental disorder with motor and language delay, ocular defects, and brain abnormalities (OMIM:620428, 1/1)
- SCO2 (synthesis of cytochrome C oxidase 2): mitochondrial complex IV deficiency, nuclear type 1 (OMIM:220110)
- RRP12 (ribosomal RNA processing 12 homolog): Idiopathic Basal Ganglia Calcification 11 (OMIM:621452, 3/3)
- PMPCB (peptidase, mitochondrial processing subunit beta): multiple mitochondrial dysfunctions syndrome 6 (OMIM:617954)
- NDUFAF2 (NADH:ubiquinone oxidoreductase complex assembly factor 2): Isolated complex I deficiency (ORPHA:2609, very frequent); mitochondrial complex I deficiency, nuclear type 10 (OMIM:618233)
- TMEM126B (transmembrane protein 126B): Isolated complex I deficiency (ORPHA:2609, very frequent)
- NDUFA11 (NADH:ubiquinone oxidoreductase subunit A11): Isolated complex I deficiency (ORPHA:2609, very frequent)
- RRM2B (ribonucleotide reductase regulatory TP53 inducible subunit M2B): Mitochondrial neurogastrointestinal encephalomyopathy (ORPHA:298, very frequent)
- SCP2 (sterol carrier protein 2): sterol carrier protein 2 deficiency (OMIM:613724, 1/1)
- RNASET2 (ribonuclease T2): cystic leukoencephalopathy without megalencephaly (OMIM:612951, occasional)
- NOTCH2NLC (notch 2 N-terminal like C): oculopharyngodistal myopathy 3 (OMIM:619473, 3/6); neuronal intranuclear inclusion disease (OMIM:603472, 47/51)
- TREX1 (three prime repair exonuclease 1): Aicardi-Goutieres syndrome 1 (OMIM:225750)

Further genes annotated to more specific terms (152):
ABCC9, ABCD1, ABHD16A, ACP5, ACTA2, ACTL6B, AFG2B, AHDC1, ALDH18A1, AMPD2, AP4B1, AP4E1, AP4M1, AP4S1, AP5Z1, ARHGAP31, ARID2, ARSA, ASL, ATP13A2, ATXN7L3, BRF1, CA2, CARS1, CDC42,
CDK13, CLCN4, CLPB, CNBP, CNKSR2, CNTNAP2, COA8, CPLX1, CTBP1, CTCF, CYP27A1, DBR1, DDHD2, DEGS1, DLL4, DNM1L, DOCK6, DPM2, DPM3, EDEM3, EOGT, ERCC2, ERCC3, ESAM, FA2H,
FAM177A1, FARSA, FBXL4, FBXO22, FCSK, FGFRL1, FKRP, GALC, GFAP, GM2A, GMPPB, GNB2, GTF2E2, GTF2H5, HEPACAM, HIKESHI, HK1, IARS2, IBA57, IKBKG, ISCA2, KCNN2, KDM5A, KICS2, KIF5A,
LAMA1, LARGE1, LETM1, LIPT2, LMX1B, LONP1, LYRM7, MAU2, MED16, MEF2C, MLC1, MORC2, MPLKIP, MPV17, MTHFR, NDUFC2, NEUROD2, NOTCH1, NRCAM, NRROS, NSD2, OCRL, ODC1, OPA1, PAK1,
PC, PDHA1, PDHB, PDHX, PIGA, POMT1, POMT2, PPIB, PRNP, PRORP, PRR12, PSAP, PTPMT1, PUF60, RAB3GAP2, RAC1, RBPJ, RFWD3, RNF113A, RNU4-2, RNU5B-1, RNU7-1, RPL10, RTTN, SELENOI,
SEPSECS, SHANK3, SNAPIN, SON, SPG11, SPG21, SPOUT1, SSR4, STRADA, STXBP1, SUGCT, SUMF1, TARS1, TBCK, TET3, TMEM222, TPRKB, TRMT1, TRPM3, TSEN54, UBA1, UNC13A, UQCC3, USP7, VPS11,
WHCR, ZFX

Identifier: HP:0002352
Parent terms: is a Abnormal cerebral morphology
Child terms with annotated genes: Abnormal periventricular white matter morphology (154); Diffuse spongiform leukoencephalopathy (4); Progressive leukoencephalopathy (5); Diffuse leukoencephalopathy (5)
